# Parkinson's disease 14

Organism: Xenopus tropicalis
Source: Alliance of Genome Resources disease annotations
Evidence codes: IEA electronic annotation

A late-onset Parkinson disease that has material basis in homozygous mutation in the PLA2G6 gene on chromosome 22q13.

Associated genes (1):
- pla2g6 (phospholipase A2 group VI): implicated via orthology, IEA based on PLA2G6 (Hsa), Pla2g6 (Mmu), iPLA2-VIA (Dme)

Identifier: DOID:0060900
Synonyms: autosomal recessive Parkinson's disease 14; autosomal recessive Parkinson disease 14; PARK14
Parent terms: is a autosomal recessive disease; is a late onset Parkinson's disease; is a dystonia
